Organism: Homo sapiens
Source: Harmonizome dataset GO Cellular Component Annotations 2025
Set type: cellular component
Association: gene-cellular component associations from curated gene annotations
Measurement: association by literature curation

Genes (220):
KLHL10, PRAMEF18, CUL4B, PRAMEF4, KBTBD6, KLHL41, CDC23, DCAF12, DDB1, ZSWIM8, SPOP, FBXW8, KLHL24, PRAMEF11, FBXL17, LRRC75A, FBXW5, KCTD5, DCAF15, FBXO9, AMN1, PRAMEF26, KLHL30, PRAMEF19, CUL1,
FBXL6, DCAF12L2, MAD2L2, KCTD2, DEPDC5, SPOPL, KLHL9, KLHL18, KBTBD7, KLHL22, FEM1B, SPSB2, SOCS4, PRAMEF1, FBXW7, UBE2S, CKS2, ANAPC5, CCIN, SPSB3, FBXL16, DCAF8L2, CUL4A, LZTR1, DMAC2,
DCAF13, KLHL20, TNFAIP1, ANAPC4, ANKRD9, ANAPC16, AMBRA1, DCAF12L1, DCAF1, CDC27, FBXL2, KLHL23, FBXO45, OTULIN-DT, GAN, FBXO42, PRAMEF14, FBXO7, UXT, FBXO4, FBXO27, ANAPC15, PRKN, ANAPC1, FBXO15,
DAW1, FBXL13, FBXL15, FBXO48, BTRC, PRAMEF5, KEAP1, FBXL5, KBTBD3, FBXO6, KBTBD8, ERCC8, KLHL27, ZYG11A, TMEM183A, BUB1B, DCAF8, SPSB4, FBXL20, FBXL3, ANAPC11, UBE2C, KLHDC2, ZSWIM6, KLHDC1,
PRAMEF7, CCNF, ELOC, KLHL42, PRAMEF12, KLHL8, PRAMEF6, NCCRP1, FBXW4, KLHL35, ANAPC10, DCAF6, ASB11, DCAF8L1, DCAF7, CUL7, SKP1, KLHL13, KLHL38, DCAF10, KLHL3, FBXL14, DCAF16, DDA1, FBXL4,
FBH1, PRAMEF13, ASB4, CUL2, ANAPC2, KLHL7, ELOB, RNF7, KLHDC10, DET1, KLHL17, FBXO44, ZSWIM4, FBXO17, CDC26, SOCS2, ZSWIM5, DCAF5, ZYG11B, KLHL28, KCTD13, PRAMEF15, KLHL40, FBXO39, SPSB1,
FBXO3, KLHL4, FBXL19, USP47, COMMD1, KLHL6, FBXO32, CDC16, CDC20, ANAPC13, ZER1, PRAMEF8, CKS1B, DCAF17, IVNS1ABP, KLHL21, PRAMEF17, PRAMEF22, CUL3, KLHDC3, DTL, PRAME, CAND1, KLHL11, PEF1,
ENC1, DDB2, KCTD17, CUL9, KBTBD2, RBX1, FEM1C, PRAMEF20, PRAMEF33, ARIH2, KLHL25, FBXL7, ASB9, KLHL5, CDC20B, APPBP2, ANAPC7, GLMN, CUL5, FBXO38, DCAF4L2, WDTC1, KLHL1, KCTD10, KLHL2,
TRIM21, DCAF4L1, PDCD6, FBXO25, ARIH1, DCAF11, FBXO31, FBXW11, PRAMEF10, KLHL29, DCAF4, PRAMEF2, PRAMEF9, FBXO2, KLHL15, KLHL12, KBTBD12, FZR1, TRPC4AP, PCMTD1

Gene set: cullin-RING ubiquitin ligase complex
Any ubiquitin ligase complex in which the catalytic core consists of a member of the cullin family and a RING domain protein; the core is associated with one or more additional proteins that confer substrate specificity. (Gene Ontology, GO_0031461)
Link: http://amigo.geneontology.org/amigo/term/GO:0031461
